Organism: Homo sapiens
Source: MSigDB 2026.2.Hs, GO molecular function

Members (30):
ARHGEF7, B9D2, BLOC1S2, BRCA2, BRSK1, CDK5RAP2, CEP57, CEP57L1, CEP70, CIMAP3, CPAP, DDX3X, DIXDC1, FEZ1, GIT1, LYN, MARK4, NDN, NDRG1, NEDD1, OFD1, PAK1, RAB11FIP5, RACGAP1, RAD51D,
TUBGCP2, TUBGCP3, TUBGCP4, TUBGCP5, TUBGCP6

Gene set: GOMF_GAMMA_TUBULIN_BINDING
gamma-tubulin binding
Exact source: GO:0043015
